protein tyrosine kinase activator activity
Rattus norvegicus, Gene Ontology annotations

Increases the activity of a protein tyrosine kinase, an enzyme which phosphorylates a tyrosyl phenolic group on a protein.

Identifier: GO:0030296
Parent terms: is a protein kinase activator activity
Child terms with annotated genes: transmembrane receptor protein tyrosine kinase activator activity (12); receptor signaling protein tyrosine kinase activator activity (5)
Aspect: molecular function
Evidence codes: IBA biological aspect of ancestor; IDA direct assay; IEA electronic annotation; IGI genetic interaction; ISO sequence orthology; ISS sequence or structural similarity; TAS traceable author statement

Genes annotated directly (6):
- Cd24 (CD24 molecule): enables, ISS; IBA; ISO; ISS PMID:11313396
- Ghr (growth hormone receptor): enables, IDA (part of growth hormone receptor signaling pathway; has input Jak2) PMID:8063815
- Ghrl (ghrelin and obestatin prepropeptide): enables, ISS; IEA; ISO
- Grm5 (glutamate metabotropic receptor 5): enables, IGI with Fyn (has input Fyn) PMID:24012003; IEA; ISO
- Nrg1 (neuregulin 1): enables, IBA; ISO
- Vldlr (very low density lipoprotein receptor): enables, TAS PMID:11854295

Genes annotated directly: enables, IEA; ISO (4):
Afap1l2, Ercc6, Htr2a, Pak2

Genes annotated directly: enables, ISO (7):
- Abi1 (abl-interactor 1)
- Egfr (epidermal growth factor receptor)
- Erbb3 (erb-b2 receptor tyrosine kinase 3)
- Il6st (interleukin 6 cytokine family signal transducer)
- Pim1 (Pim-1 proto-oncogene, serine/threonine kinase)
- Prkcd (protein kinase C, delta)
- Stap1 (signal transducing adaptor family member 1)

Further genes annotated to more specific terms (16):
Ngf, Vegfa, Angpt4, Dgkq, Alkal1, Agrn, Ereg, Grem1, Alk, Alkal2, Ltk, Btc, Ccl5, Egf, Hbegf, Areg
